# GATA6

Organism: Homo sapiens
Source: Harmonizome dataset Pathway Commons Protein-Protein Interactions
Set type: interacting protein
Association: protein-protein associations from low-throughput or high-throughput protein-protein interaction data
Measurement: association by data aggregation

GATA binding protein 6. This gene is a member of a small family of zinc finger transcription factors that play an important role in the regulation of cellular differentiation and organogenesis during vertebrate development. This gene is expressed during early embryogenesis and localizes to endo- and mesodermally derived cells during later embryogenesis and thereby plays an important role in gut, lung, and heart development. Mutations in this gene are associated with several congenital defects. [provided by RefSeq, Mar 2012] (NCBI Entrez Gene Database, 2627)

Genes (12):
EP300 NKX2-1 KLF2 HHEX SP1 MED1 CRIP2 KPNA3 MAPK3 MAPK1 KLF13 CDK9

Link: http://www.ncbi.nlm.nih.gov/gene/2627
